Organism: Mus musculus
Source: Gene Ontology annotations
Aspect: biological process
Evidence codes: IEA electronic annotation; ISO sequence orthology; ISS sequence or structural similarity

Genes annotated directly (1):
- Map9 (microtubule-associated protein 9): involved in, IEA; ISO

Genes annotated directly: involved in, ISS; IEA; ISO (4):
- Cep85 (centrosomal protein 85)
- Chek1 (checkpoint kinase 1)
- Nek2 (NIMA (never in mitosis gene a)-related expressed kinase 2)
- Kif11 (kinesin family member 11)

Further genes annotated to more specific terms (3):
- Ranbp1 (RAN binding protein 1)
- Nsfl1c (NSFL1 (p97) cofactor (p47))
- Ubxn2b (UBX domain protein 2B)

GO term: regulation of mitotic centrosome separation
Any process that modulates the frequency, rate or extent of the separation of duplicated centrosome components at the beginning of mitosis.
Identifier: GO:0046602
Parent terms: is a regulation of cell cycle process
Regulates: regulates mitotic centrosome separation
Child terms with annotated genes: positive regulation of mitotic centrosome separation (3)
